CAAX-box protein processing
Dictyostelium discoideum, Gene Ontology annotations

The second process in a series of specific posttranslational modifications to the CAAX box region of CAAX box proteins, in which the last three amino acids of the protein (AAX) are removed by proteolysis.

Identifier: GO:0071586
Parent terms: is a protein processing; part of CAAX-box protein maturation
Aspect: biological process
Evidence codes: IBA biological aspect of ancestor; IEA electronic annotation

Genes annotated directly (4):
- DDB_G0292570 (hypothetical protein): involved in, IEA
- DDB_G0270268 (hypothetical protein): involved in, IEA; IBA
- zmpste24 (CAAX prenyl protease): involved in, IEA; IBA
- DDB_G0286165 (hypothetical protein): involved in, IBA
